# regulation of cell communication by electrical coupling involved in cardiac conduction

Organism: Macaca mulatta
Source: Gene Ontology annotations
Aspect: biological process
Evidence codes: IEA electronic annotation

Any process that modulates the frequency, rate or extent of cell communication by electrical coupling involved in cardiac conduction.

Genes annotated directly: involved in, IEA (6):
- A0A5F8APL3
- CALM1 (calmodulin 1)
- CALM2 (calmodulin 2)
- CALM3 (calmodulin 3)
- PDE4D (phosphodiesterase 4D)
- SRI (sorcin)

Further genes annotated to more specific terms (1):
- GJD3 (gap junction protein delta 3)

Identifier: GO:1901844
Parent terms: is a regulation of cell communication by electrical coupling
Regulates: regulates cell communication by electrical coupling involved in cardiac conduction
Child terms with annotated genes: negative regulation of cell communication by electrical coupling involved in cardiac conduction (1)
